Organism: Homo sapiens
Source: Enrichr library COMPARTMENTS Curated 2025
Set type: proteins located in a subcellular compartment
Resource: https://compartments.jensenlab.org/Search

Genes (37):
GABRA3, GABRA5, SHISA6, GABRG3, UNC5A, GRIA1, ATP2B4, KCNC2, GABRA4, SGCE, GABRA1, GABRA2, KCNC3, INSR, MAPT, SHISA9, USH2A, SHISA7, ROBO2, GABRA6, STX4, KCNC1, CNTNAP2, GABRE, GPER1,
SPTBN1, KCNB1, MPP2, DAGLA, GABRG1, KCNC4, GABRG2, SHISA8, MYO1D, LAMP5, AKAP5, THY1

Gene set: NEURON PROJECTION MEMBRANE
